Organism: Homo sapiens
Source: Harmonizome dataset GO Molecular Function Annotations 2025
Set type: molecular function
Association: gene-molecular function associations from curated gene annotations
Measurement: association by literature curation

Genes (12):
AICDA APOBEC1 APOBEC2 APOBEC3A_B APOBEC3B APOBEC3C APOBEC3D APOBEC3F APOBEC3G APOBEC3H CDA CDADC1

Gene list: cytidine deaminase activity
Catalysis of the reaction: cytidine + H2O = uridine + NH3. (Gene Ontology, GO_0004126)
Link: http://amigo.geneontology.org/amigo/term/GO:0004126
